GO term: L-lysine N6-acetyltransferase activity, acting on acetyl phosphate as donor
Species: Mus musculus
Database: Gene Ontology annotations
Description: Catalysis of the reaction: acetyl phosphate + L-lysine = phosphate + N6-acetyl-L-lysine.
Identifier: GO:0004468
Synonyms: lysine acetyltransferase activity; lysine N-acetyltransferase activity, acting on acetyl phosphate as donor
Parent terms: is a L-amino-acid N-acetyltransferase activity
Aspect: molecular function
Evidence codes: IDA direct assay; IEA electronic annotation; IMP mutant phenotype; ISO sequence orthology; ISS sequence or structural similarity

Genes annotated directly (4):
- Atat1 (alpha tubulin acetyltransferase 1): enables, ISS; IEA; ISO
- Ep300 (E1A binding protein p300): enables, ISS; IEA; ISO
- Esco2 (establishment of sister chromatid cohesion N-acetyltransferase 2): enables, IMP (has input Smc3) PMID:22101327
- Kat2b (K(lysine) acetyltransferase 2B): enables, IDA (has input Csrp3) PMID:18250163; IDA PMID:19773423; IEA; ISO
